Organism: Homo sapiens
Source: ChEA3 tissue library, heart
Content: genes co-expressed with the factor in samples of this tissue

Co-expressed genes (300):
SLTM, ST8SIA1, SNX27, GPCPD1, RBM15, SDE2, ZNF607, KANSL3, ZNF277, PCF11, ELP4, AGPAT5, SNURF, LIG3, AC004381.6, DKK2, TATDN1, BEND2, HERC5, AC019109.1, ST20, RP11-424C20.2, TMCO5B, ADAM5, P2RY10,
EIF5A2, PGGT1B, IKBKGP1, TLR3, SKINT1L, TBC1D15, GUCY1B1, GRPEL2, C9orf78, VPS33A, RP11-458D21.5, VAMP8, KRI1, MMD, PLA2G12A, ISLR2, ABCB6, SLA2, THOC2, SAFB2, TMCC2, CYP27A1, ADO, MTND4P35, GOSR1,
FAM20B, SARNP, PF4, AP1S2, PEDS1, SRP9, ANKRD12, SHROOM4, PRUNE1, CAPN15, CASP3, SSH1, KPNA1, PHTF2, ACSL4, CISH, DARS1, C6orf62, FOXP1, TMEM170A, H2AC8, TEX264, PRKCB, PAPOLA, PTK2,
ILF2, TPST2, STAT5B, CBR1, PCMTD1, MXD1, CCDC92, JARID2, UBE2A, MAPK6, PEAR1, UBAC1, TSC22D3, LACTB, NMT1, FRMD3, ANO6, TMOD3, CLASP1, UBE3A, ATG2B, NUP133, PNKD, PHACTR2, PHF3,
ZFAND3, SMC4, KNL1, RNASEK, REPS2, FYB1, STRN, GNA12, PPP2R2D, DIAPH1, APLP1, ANKRD28, PLXDC2, TSC22D4, BRD4, MTSS2, TMEM123, SMARCA5, CDC42BPB, TMEM50A, KMT2A, GSK3B, NXF1, FTH1P2, ANKRD52,
AKIRIN2, TRIM56, MAVS, UBAP2L, INPP5A, NHLH2, NRGN, CCNB3P1, KPNA6, CPE, PRKAR2B, NCOA4, WBP4, PTPRJ, CMPK1, VASH1, GNPTAB, RAD23B, ARAP1, SMG1, SLC29A1, IPO5, GSTO1, FIS1, KPNB1,
SYNE2, ORAI2, BRD3, ABLIM3, MTND4P12, ZFP62, ZNF33A, TRO, CHD4, ZNF737, SERINC3, ICE2, ABHD5, ZNF138, P3H1, ZNF587, TLR5, ZNF84, JAK1, CCNT2, ESCO1, SMAD2, ALOX12, ZNF431, PLLP,
TUT4, MGLL, PAQR5, ZNF850, DENND4C, ZNF606, PRRC2B, FAM135A, HNRNPA1, RANBP2, ZNF594, UBN2, MBTD1, ZFP14, CNOT12, BDP1, DENND11, NUDT21, AGO3, ATAD5, THUMPD1, SLC60A2, ZNF445, CHD6, NKTR,
MIB1, KLHL23, FAR2P3, SENP7, OTUD3, SLC5A3, SPATA13, DDX6, BMPR1A, PLCG2, EIF4B, ZNF776, ZNF426, U2SURP, ETNK1, ZFYVE16, COL25A1, LRPPRC, ZNF141, ATF7IP, PAN3, ZNF721, ZSCAN12, UBXN7, NAA16,
HECTD1, RBAK, SP4, LRP6, RPL23, NUFIP2, ZSCAN30, MTCO3P12, ZNF33B, ZNF451, XPO1, RLF, SF3B1, MAGI3, THAP12, INTS2, FZD3, RFX3, ANGEL2, SPG11, N4BP2, RP11-313J2.1, GPALPP1, PDS5B, IREB2,
FAM169A, ZNF551, F13A1, ZBTB10, SMC5, ATL2, TUBB1, PRP4K, MLH3, ZGRF1, PANK3, ICE1, CEP162, ATM, SPATA6, THOC1, CENPC, ZNF681, ZNF268, RIMBP3C, SMAD5, ZNF483, LIFR, WDR35, SETX,
MSH6, UBR5, CNKSR3, ZNF91, XRCC2, MAP3K4, TPP2, CEP350, ZSCAN29, PRR14L, ARFGEF1, AC074141.3, DGKB, ARHGAP12, ZNF507, PMS1, TPR, DZIP3, SELENOI, CTD-2542C24.2, ZNF708, CDKAL1, ZNF146, PNISR, ZNF644

Transcription factor: ZNF397 (zinc finger protein 397)
